GO term: ciliary transition fiber
Species: Rattus norvegicus
Database: Gene Ontology annotations
Description: A nine-bladed, propeller-like protein complex that links the distal end of the basal body and the cilium to the plasma membrane. Functions in protein sorting and gating (i.e. active and passive transport of proteins in and out of the cilium).
Identifier: GO:0097539
Synonyms: cilial transition fiber; cilial transition fibre; ciliary transition fibre; cilium transition fiber; cilium transition fibre
Parent terms: is a intracellular protein-containing complex; part of cilium
Aspect: cellular component
Evidence codes: IBA biological aspect of ancestor; IEA electronic annotation; ISO sequence orthology

Genes annotated directly (6):
- Cep164 (centrosomal protein 164): part of, IBA; IEA; ISO
- Cep83 (centrosomal protein 83): part of, IBA; ISO
- Cep89 (centrosomal protein 89): part of, IBA; IEA; ISO
- Nin (ninein): part of, ISO
- Odf2 (outer dense fiber of sperm tails 2): part of, ISO
- Tchp (trichoplein, keratin filament binding): part of, ISO

Genes annotated directly: part of, IEA; ISO (4):
Cenpf, Dzip1, Fbf1, Sclt1
